Organism: Homo sapiens
Source: ChIP-Atlas target genes
Method: ChIP-seq peaks within 1 kb of the transcription start site, averaged over public experiments; at most 1,000 genes are listed

Genes ranked by mean peak score (5):
MTRNR2L8 MTRNR2L2 FLOT1 PGK1 MTRNR2L9

Factor: SMARCD1 (SWI/SNF related BAF chromatin remodeling complex subunit D1)
